genetic disease (part 5 of 5)
Mus musculus, Rat Genome Database disease ontology annotations

A disease that has material basis in genetic variations in the human genome.

Identifier: DOID:630
Synonyms: genetic diseases; Genetic Disorder; genetic disorders; Hereditary Disease; Hereditary Diseases; HEREDITARY DISORDER
Parent terms: is a Congenital, Hereditary, and Neonatal Diseases and Abnormalities
Child terms with annotated genes: desquamative interstitial pneumonia (1); monogenic disease (4739); hereditary lymphedema (20); telomere biology disorder (1); progressive familial intrahepatic cholestasis (14); chromosomal disease (378); adrenocorticotropic hormone deficiency (2); familial hypertrophic cardiomyopathy (86); polygenic disease (144); Cenani-Lenz syndactyly syndrome (1); advanced sleep phase syndrome 3 (1); frontotemporal dementia and/or amyotrophic lateral sclerosis 3 (1); frontotemporal dementia and/or amyotrophic lateral sclerosis 4 (2); atrial heart septal defect 3 (1); atrial heart septal defect 4 (1); cataract 27 (2); brachydactyly type B1 (1); brachydactyly type E1 (2); brachydactyly type B2 (1); brachydactyly type E2 (1); brachydactyly type A1C (1); brachydactyly type A1D (1); thalassemia (116); primary hypertrophic osteoarthropathy (2); Marfan syndrome (98); Kallmann syndrome (11); inherited metabolic disorder (3037); BOCKENHEIMER SYNDROME (1); Nervous System Heredodegenerative Disorders (1206); Familial Dysalbuminemic Hyperthyroxinemia (1); Hereditary Eye Diseases (619); Aquaporin 1 Deficiency (1); Familial Hemophagocytic Lymphohistiocytoses (9); Familial Mixed Cryoglobulinemia (1); Sacral Agenesis with Vertebral Anomalies (1); Laminopathies (47); Congenital Hepatic Fibrosis (5); Nonimmune Chronic Idiopathic Neutropenia, Adult (2); Hereditary Neoplastic Syndromes (610); Genetic Skin Diseases (726); Familial Cirrhosis (1); Dwarfism (844); Congenital Pain Insensitivity (21)
Further genes annotated only to more specific terms: 3652
Evidence codes: IEP expression pattern; ISO sequence orthology

Genes annotated directly, continued:
- Slc52a3: ISO from ClinVar PMID:20206331
- Slc5a1: ISO from ClinVar PMID:25741868
- Slc5a2: ISO from ClinVar PMID:21165652
- Slc5a5: ISO from ClinVar PMID:28492532
- Slc5a6: ISO from ClinVar PMID:25741868
- Slc5a7: ISO from ClinVar PMID:17576681
- Slc6a1: ISO from ClinVar PMID:17576681
- Slc6a19: ISO from ClinVar PMID:25741868
- Slc6a3: ISO from ClinVar PMID:10889530
- Slc6a5: ISO from ClinVar PMID:25741868
- Slc6a8: ISO from ClinVar PMID:15154114
- Slc6a9: ISO from ClinVar PMID:25741868
- Slc7a7: ISO from ClinVar PMID:25741868
- Slc7a9: ISO from ClinVar PMID:10471498
- Slc9a3: ISO from ClinVar PMID:28492532
- Slc9a6: ISO from ClinVar PMID:28492532
- Slco2a1: ISO from ClinVar PMID:28492532
- Slitrk6: ISO from ClinVar PMID:28492532
- Slx4: ISO from ClinVar PMID:25741868
- Smad2: ISO from ClinVar PMID:25741868; ISO from ClinVar PMID:28492532
- Smad6: ISO from ClinVar PMID:11739411
- Smad9: ISO from ClinVar PMID:25741868
- Smarca2: ISO from ClinVar PMID:18414213
- Smarcal1 (SNF2 related chromatin remodeling ATPase like 1): ISO from ClinVar PMID:25741868
- Smarcb1: ISO from ClinVar PMID:22726846
- Smarcc1: ISO from ClinVar PMID:25741868
- Smarcc2: ISO from ClinVar PMID:25741868
- Smarcd2: ISO from ClinVar PMID:28492532
- Smc1a: ISO from ClinVar PMID:11532960
- Smc3 (structural maintenance of chromosomes 3): ISO from ClinVar PMID:17576681
- Smchd1: ISO from ClinVar PMID:25741868
- Smg8: ISO from ClinVar PMID:25741868
- Smo: ISO from ClinVar PMID:25741868
- Smoc1: ISO from ClinVar PMID:28492532
- Smpd1: ISO from ClinVar PMID:14681755
- Smpx: ISO from ClinVar PMID:28492532
- Sms: ISO from ClinVar PMID:18550699
- Snap25: ISO from ClinVar PMID:25741868
- Snap29: ISO from ClinVar PMID:25741868
- Snapc4: ISO from ClinVar PMID:28492532
- Snrnp200: ISO from ClinVar PMID:19878916
- Snrpb: ISO from ClinVar PMID:28492532
- Snx14: ISO from ClinVar PMID:25741868
- Snx27: ISO from ClinVar PMID:28492532
- Sod1: ISO from ClinVar PMID:28492532
- Son (Son DNA binding protein): ISO from ClinVar PMID:25741868
- Sord: ISO from ClinVar PMID:25741868
- Sos1: ISO from ClinVar PMID:19020799
- Sox11: ISO from ClinVar PMID:15254231
- Sox17: ISO from ClinVar PMID:25741868
- Sox18: ISO from ClinVar PMID:25741868
- Sox4 (SRY (sex determining region Y)-box 4): ISO from ClinVar PMID:30661772
- Sox5: ISO from ClinVar PMID:25741868
- Sox6 (SRY (sex determining region Y)-box 6): ISO from ClinVar PMID:25741868
- Sox9: ISO from ClinVar PMID:10446171
- Sp110: ISO from ClinVar PMID:28492532
- Spag1: ISO from ClinVar PMID:25741868
- Sparc: ISO from ClinVar PMID:25741868
- Spart: ISO from ClinVar PMID:25741868
- Spast (spastin): ISO from ClinVar PMID:12202986
- Spata7: ISO from ClinVar PMID:28492532
- Speg: ISO from ClinVar PMID:25741868
- Spen: ISO from ClinVar PMID:25741868
- Spg11: ISO from ClinVar PMID:16199547
- Spink5: ISO from ClinVar PMID:28492532
- Spop: ISO from ClinVar PMID:25741868
- Spr: ISO from ClinVar PMID:25741868
- Spred1: ISO from ClinVar PMID:19920235
- Spry1: ISO from ClinVar PMID:11983899
- Sptan1: ISO from ClinVar PMID:11911890
- Sptb: ISO from ClinVar PMID:25741868
- Sptbn1: ISO from ClinVar PMID:25741868
- Sptbn2: ISO from ClinVar PMID:17121810
- Sptbn4: ISO from ClinVar PMID:25741868
- Sptlc1: ISO from ClinVar PMID:11242114
- Sptlc2: ISO from ClinVar PMID:25741868
- Sqstm1: ISO from ClinVar PMID:17188686
- Srcap (Snf2-related CREBBP activator protein): ISO from ClinVar PMID:23193612
- Srd5a3: ISO from ClinVar PMID:25741868
- Srebf1: ISO from ClinVar PMID:25741868
- Srp54a: ISO from ClinVar PMID:28492532
- Srrm2: ISO from ClinVar PMID:25741868
- Ssr4: ISO from ClinVar PMID:28492532
- St14 (suppression of tumorigenicity 14 (colon carcinoma)): ISO from ClinVar PMID:28492532
- St3gal3: ISO from ClinVar PMID:18414213
- St3gal5: ISO from ClinVar PMID:28492532
- Stac3: ISO from ClinVar PMID:25741868
- Stag1: ISO from ClinVar PMID:25741868
- Stag2: ISO from ClinVar PMID:28492532
- Stambp (STAM binding protein): ISO from ClinVar PMID:25741868
- Star: ISO from ClinVar PMID:25741868
- Stat1: ISO from ClinVar PMID:24343863
- Stat2: ISO from ClinVar PMID:25741868
- Stat3: ISO from ClinVar PMID:20816194
- Stat5b: ISO from ClinVar PMID:25741868
- Stil: ISO from ClinVar PMID:23772360
- Stim1: ISO from ClinVar PMID:25326555
- Sting1: ISO from ClinVar PMID:25741868
- Stk4: ISO from ClinVar PMID:28492532
- Stra6: ISO from ClinVar PMID:25741868
- Strada: ISO from ClinVar PMID:28492532
- Strc: ISO from ClinVar PMID:25741868
- Sts: ISO from ClinVar PMID:17576681
- Stt3a: ISO from ClinVar PMID:23842455
- Stub1: ISO from ClinVar PMID:24719489
- Stx11 (syntaxin 11): ISO from ClinVar PMID:28492532
- Stx1b: ISO from ClinVar PMID:17576681
- Stx3: ISO from ClinVar PMID:28492532
- Stxbp1: ISO from ClinVar PMID:16806828
- Stxbp2: ISO from ClinVar PMID:25741868
- Sucla2: ISO from ClinVar PMID:25741868
- Suclg1: ISO from ClinVar PMID:20453710
- Sult2b1: ISO from ClinVar PMID:28492532
- Suox: ISO from ClinVar PMID:12112661
- Supt16: ISO from ClinVar PMID:25741868
- Surf1: ISO from ClinVar PMID:10443880
- Suz12: ISO from ClinVar PMID:25741868
- Syn1: ISO from ClinVar PMID:15071120
- Syne1: ISO from ClinVar PMID:19542096
- Syngap1: ISO from ClinVar PMID:22692543
- Synj1: ISO from ClinVar PMID:25741868
- Syt1 (synaptotagmin I): ISO from ClinVar PMID:15456828
- Syt2: ISO from ClinVar PMID:25192047
- Szt2: ISO from ClinVar PMID:17576681
- Tab2: ISO from ClinVar PMID:25741868
- Taco1: ISO from ClinVar PMID:25741868
- Taf1: ISO from ClinVar PMID:25741868
- Taf2: ISO from ClinVar PMID:25741868
- Taf4: ISO from ClinVar PMID:35982159
- Taf6: ISO from ClinVar PMID:28492532
- Taldo1 (transaldolase 1): ISO from ClinVar PMID:25741868
- Tanc2: ISO from ClinVar PMID:25741868
- Tango2: ISO from ClinVar PMID:25741868
- Taok1 (TAO kinase 1): ISO from ClinVar PMID:16761096
- Tap1 (transporter 1, ATP-binding cassette, sub-family B (MDR/TAP)): ISO from ClinVar PMID:25741868
- Tapt1: ISO from ClinVar PMID:28492532
- Tardbp: ISO from ClinVar PMID:18309045
- Tars2: ISO from ClinVar PMID:25741868
- Tbc1d1 (TBC1 domain family, member 1): ISO from ClinVar PMID:25741868
- Tbc1d20: ISO from ClinVar PMID:25741868
- Tbc1d24: ISO from ClinVar PMID:16855591
- Tbc1d32: ISO from ClinVar PMID:28492532
- Tbcd: ISO from ClinVar PMID:25741868
- Tbce: ISO from ClinVar PMID:17576681
- Tbck: ISO from ClinVar PMID:16199547
- Tbk1: ISO from ClinVar PMID:28492532
- Tbl1xr1: ISO from ClinVar PMID:16893456
- Tbr1: ISO from ClinVar PMID:25741868
- Tbx15: ISO from ClinVar PMID:28492532
- Tbx18: ISO from ClinVar PMID:25741868
- Tbx19: ISO from ClinVar PMID:28492532
- Tbx22: ISO from ClinVar PMID:21248356
- Tbx3: ISO from ClinVar PMID:25741868
- Tbx4: ISO from ClinVar PMID:25741868
- Tbx6: ISO from ClinVar PMID:28054739
- Tbxa2r: ISO from ClinVar PMID:28492532
- Tbxas1: ISO from ClinVar PMID:28492532
- Tcf12: ISO from ClinVar PMID:23354436
- Tcf20: ISO from ClinVar PMID:25741868
- Tcf3: ISO from ClinVar PMID:25741868
- Tcf4: ISO from ClinVar PMID:19938247
- Tcf7l2: ISO from ClinVar PMID:34003604
- Tcirg1 (T cell, immune regulator 1, ATPase, H+ transporting, lysosomal V0 protein A3): ISO from ClinVar PMID:10942435
- Tcn2: ISO from ClinVar PMID:25741868
- Tcof1: ISO from ClinVar PMID:25741868
- Tctn1: ISO from ClinVar PMID:25741868
- Tctn2: ISO from ClinVar PMID:25741868
- Tctn3: ISO from ClinVar PMID:22883145
- Tdrd7: ISO from ClinVar PMID:28492532
- Tead1: ISO from ClinVar PMID:28492532
- Tecpr2: ISO from ClinVar PMID:25741868
- Tek: ISO from ClinVar PMID:25741868
- Telo2: ISO from ClinVar PMID:17576681
- Tenm3: ISO from ClinVar PMID:25741868
- Tet3: ISO from ClinVar PMID:25741868
- Tfap2a (transcription factor AP-2, alpha): ISO from ClinVar PMID:16199547
- Tfap2b: ISO from ClinVar PMID:15684060
- Tfe3: ISO from ClinVar PMID:25741868
- Tfg: ISO from ClinVar PMID:17576681
- Tfr2: ISO from ClinVar PMID:28492532
- Tfrc: ISO from ClinVar PMID:28492532
- Tg: ISO from ClinVar PMID:25741868
- Tgds: ISO from ClinVar PMID:25480037
- Tgfb1: ISO from ClinVar PMID:10973241
- Tgfb2: ISO from ClinVar PMID:25741868
- Tgfbi: ISO from ClinVar PMID:10328397
- Tgfbr2: ISO from ClinVar PMID:15731757
- Tgif1: ISO from ClinVar PMID:28492532
- Tgm1 (transglutaminase 1, K polypeptide): ISO from ClinVar PMID:25741868
- Tgm5: ISO from ClinVar PMID:25741868
- Tgm6: ISO from ClinVar PMID:25741868
- Th: ISO from ClinVar PMID:22264700
- Thap1: ISO from ClinVar PMID:26467025
- Thbd: ISO from ClinVar PMID:25741868
- Thg1l: ISO from ClinVar PMID:25741868
- Thoc2: ISO from ClinVar PMID:25741868
- Thoc6 (THO complex 6): ISO from ClinVar PMID:25741868
- Thpo: ISO from ClinVar PMID:25741868
- Thra: ISO from ClinVar PMID:22168587
- Thrb (thyroid hormone receptor beta): ISO from ClinVar PMID:11327621
- Tia1: ISO from ClinVar PMID:28492532
- Timm50: ISO from ClinVar PMID:28492532
- Timm8a1: ISO from ClinVar PMID:28492532
- Tjp2: ISO from ClinVar PMID:24033266
- Tk2: ISO from ClinVar PMID:12682338
- Tlk2 (tousled-like kinase 2 (Arabidopsis)): ISO from ClinVar PMID:25741868
- Tmc1: ISO from ClinVar PMID:11850623; ISO from ClinVar PMID:24033266
- Tmc6: ISO from ClinVar PMID:28492532
- Tmc8: ISO from ClinVar PMID:28492532
- Tmco1: ISO from ClinVar PMID:28492532
- Tmem106b: ISO from ClinVar PMID:25741868
- Tmem126b: ISO from ClinVar PMID:28492532
- Tmem138: ISO from ClinVar PMID:25741868
- Tmem216: ISO from ClinVar PMID:25741868
- Tmem222 (transmembrane protein 222): ISO from ClinVar PMID:25741868
- Tmem231 (transmembrane protein 231): ISO from ClinVar PMID:25741868
- Tmem237: ISO from ClinVar PMID:25741868
- Tmem240: ISO from ClinVar PMID:25070513
- Tmem260: ISO from ClinVar PMID:25741868
- Tmem63a: ISO from ClinVar PMID:25741868
- Tmem63b: ISO from ClinVar PMID:25741868
- Tmem67 (transmembrane protein 67): ISO from ClinVar PMID:17377820
- Tmem70: ISO from ClinVar PMID:18953340
- Tmem94: ISO from ClinVar PMID:25741868
- Tmie: ISO from ClinVar PMID:24033266
- Tmprss3: ISO from ClinVar PMID:24033266
- Tmprss6: ISO from ClinVar PMID:25741868
- Tmtc3: ISO from ClinVar PMID:28492532
- Tnfaip3: ISO from ClinVar PMID:28492532
- Tnfrsf11a (tumor necrosis factor receptor superfamily, member 11a, NFKB activator): ISO from ClinVar PMID:28492532
- Tnfrsf11b: ISO from ClinVar PMID:28492532
- Tnfrsf13b: ISO from ClinVar PMID:16007086
- Tnfrsf1a: ISO from ClinVar PMID:16508982
- Tnfrsf9: ISO from ClinVar PMID:28492532
- Tnnt1: ISO from ClinVar PMID:10952871
- Tnnt3: ISO from ClinVar PMID:16199547
- Tnpo3: ISO from ClinVar PMID:25741868
- Tnr: ISO from ClinVar PMID:25741868
- Tnrc6b: ISO from ClinVar PMID:25741868
- Tnxb: ISO from ClinVar PMID:11642233
- Toe1: ISO from ClinVar PMID:28492532
- Tomt: ISO from ClinVar PMID:28492532
- Tonsl: ISO from ClinVar PMID:28492532
- Top3a: ISO from ClinVar PMID:28492532
- Topors: ISO from ClinVar PMID:28492532
- Tor1a: ISO from ClinVar PMID:25741868
- Tor1aip1: ISO from ClinVar PMID:25741868
- Tpi1: ISO from ClinVar PMID:25741868
- Tpk1: ISO from ClinVar PMID:22152682
- Tpm2: ISO from ClinVar PMID:11738357
- Tpm3 (tropomyosin 3, gamma): ISO from ClinVar PMID:28492532
- Tpp1: ISO from ClinVar PMID:10330339
- Tpp2: ISO from ClinVar PMID:28492532
- Tprn: ISO from ClinVar PMID:24033266
- Traf7: ISO from ClinVar PMID:25741868
- Traip: ISO from ClinVar PMID:28492532
- Trak1: ISO from ClinVar PMID:25741868
- Trappc11: ISO from ClinVar PMID:17576681
- Trappc12: ISO from ClinVar PMID:25741868
- Trappc6b (trafficking protein particle complex 6B): ISO from ClinVar PMID:28492532
- Trappc9: ISO from ClinVar PMID:18414213
- Trem2: ISO from ClinVar PMID:28492532
- Trim37: ISO from ClinVar PMID:28492532
- Trim63: ISO from ClinVar PMID:25741868
- Trim8: ISO from ClinVar PMID:25741868
- Trio: ISO from ClinVar PMID:10652265
- Triobp: ISO from ClinVar PMID:24033266
- Trip11: ISO from ClinVar PMID:25741868
- Trip12: ISO from ClinVar PMID:25741868
- Trip4: ISO from ClinVar PMID:25741868
- Trit1: ISO from ClinVar PMID:25741868
- Trmt1: ISO from ClinVar PMID:25741868
- Trmt10a: ISO from ClinVar PMID:24204302
- Trmt5: ISO from ClinVar PMID:25741868
- Trmu: ISO from ClinVar PMID:19732863
- Trnt1: ISO from ClinVar PMID:25193871
- Trp63: ISO from ClinVar PMID:10535733
- Trpc6: ISO from ClinVar PMID:25741868
- Trpm1: ISO from ClinVar PMID:25741868
- Trpm3: ISO from ClinVar PMID:25741868
- Trpm4: ISO from ClinVar PMID:21887725
- Trpm6: ISO from ClinVar PMID:25741868
- Trps1: ISO from ClinVar PMID:11112658
- Trpv3: ISO from ClinVar PMID:25741868
- Trpv4: ISO from ClinVar PMID:11891693
- Trpv6: ISO from ClinVar PMID:25741868
- Trrap: ISO from ClinVar PMID:25741868
- Tsen2: ISO from ClinVar PMID:25741868
- Tsen54: ISO from ClinVar PMID:18711368
- Tsfm: ISO from ClinVar PMID:28492532
- Tshb: ISO from ClinVar PMID:25741868
- Tspan12: ISO from ClinVar PMID:28492532
- Tspear: ISO from ClinVar PMID:22678063
- Ttbk2: ISO from ClinVar PMID:25741868
- Ttc19 (tetratricopeptide repeat domain 19): ISO from ClinVar PMID:28492532
- Ttc21b: ISO from ClinVar PMID:25741868
- Ttc7: ISO from ClinVar PMID:25741868
- Ttc8 (tetratricopeptide repeat domain 8): ISO from ClinVar PMID:25741868
- Ttll5: ISO from ClinVar PMID:28492532
- Ttpa: ISO from ClinVar PMID:28492532
- Tuba1a: ISO from ClinVar PMID:18414213
- Tubb1: ISO from ClinVar PMID:25741868
- Tubb2a: ISO from ClinVar PMID:28492532
- Tubb2b: ISO from ClinVar PMID:22591407
- Tubb3: ISO from ClinVar PMID:20829227
- Tubb4a (tubulin, beta 4A class IVA): ISO from ClinVar PMID:22791712
- Tubb4b: ISO from ClinVar PMID:17124495
- Tubb5: ISO from ClinVar PMID:25741868
- Tubg1: ISO from ClinVar PMID:28492532
- Tubgcp4: ISO from ClinVar PMID:28492532
- Tubgcp6: ISO from ClinVar PMID:25741868
- Tufm: ISO from ClinVar PMID:25741868
- Tulp1: ISO from ClinVar PMID:28492532
- Tusc3: ISO from ClinVar PMID:18455129
- Twist1: ISO from ClinVar PMID:10649491
- Twnk (twinkle mtDNA helicase): ISO from ClinVar PMID:25741868
- Txnl4a: ISO from ClinVar PMID:25741868
- Tyk2: ISO from ClinVar PMID:25741868
- Tymp: ISO from ClinVar PMID:25741868
- Tyr: ISO from ClinVar PMID:13680365
- Tyrobp (TYRO protein tyrosine kinase binding protein): ISO from ClinVar PMID:28492532
- Tyrp1: ISO from ClinVar PMID:28492532
- U2af2: ISO from ClinVar PMID:25741868
- Uba1: ISO from ClinVar PMID:25741868
- Uba2: ISO from ClinVar PMID:25741868
- Ube2a: ISO from ClinVar PMID:25741868
- Ube3a: ISO from ClinVar PMID:15263005
- Ube3b: ISO from ClinVar PMID:16199547
- Ubr1 (ubiquitin protein ligase E3 component n-recognin 1): ISO from ClinVar PMID:25741868
- Uchl1: ISO from ClinVar PMID:17576681
- Ugdh: ISO from ClinVar PMID:32001716
- Ugp2: ISO from ClinVar PMID:25741868
- Umod: ISO from ClinVar PMID:16883323
- Umps: ISO from ClinVar PMID:28492532
- Unc13d: ISO from ClinVar PMID:28492532
- Unc45a: ISO from ClinVar PMID:28492532
- Unc45b: ISO from ClinVar PMID:12356907
- Unc79: ISO from ClinVar PMID:25741868
- Unc80: ISO from ClinVar PMID:16199547
- Upb1: ISO from ClinVar PMID:11783491
- Upf3b: ISO from ClinVar PMID:16199547
- Urod: ISO from ClinVar PMID:1634232
- Uros (uroporphyrinogen III synthase): ISO from ClinVar PMID:25741868
- Usb1: ISO from ClinVar PMID:25741868
- Ush1c: ISO from ClinVar PMID:10973247
- Ush1g: ISO from ClinVar PMID:25741868
- Ush2a: ISO from ClinVar PMID:10729113
- Usp27x: ISO from ClinVar PMID:25741868
- Usp53: ISO from ClinVar PMID:28492532
- Usp7: ISO from ClinVar PMID:16199547
- Usp9x: ISO from ClinVar PMID:24607389
- Vac14: ISO from ClinVar PMID:25741868
- Vamp2: ISO from ClinVar PMID:25741868
- Vapb: ISO from ClinVar PMID:15372378
- Vars1: ISO from ClinVar PMID:25741868
- Vars2: ISO from ClinVar PMID:12345
- Vcan: ISO from ClinVar PMID:25741868
- Vcp: ISO from ClinVar PMID:15034582
- Vdr: ISO from CTD PMID:17451081; ISO from ClinVar PMID:25741868
- Vipas39: ISO from ClinVar PMID:25741868
- Vldlr: ISO from ClinVar PMID:25741868
- Vma12: ISO from ClinVar PMID:28492532
- Vma21: ISO from ClinVar PMID:28492532
- Vma22: ISO from ClinVar PMID:28492532
- Vmn2r17: ISO from ClinVar PMID:25741868
- Vps13a: ISO from ClinVar PMID:25741868
- Vps13b: ISO from ClinVar PMID:15141358
- Vps13c: ISO from ClinVar PMID:28492532
- Vps13d: ISO from ClinVar PMID:17576681; ISO from ClinVar PMID:24776741
- Vps33b: ISO from ClinVar PMID:25741868
- Vps35: ISO from ClinVar PMID:28492532
- Vps41: ISO from ClinVar PMID:25741868
- Vps45: ISO from ClinVar PMID:28492532
- Vps53: ISO from ClinVar PMID:25741868
- Vrk1: ISO from ClinVar PMID:17576681
- Vsx1: ISO from ClinVar PMID:28492532
- Vsx2: ISO from ClinVar PMID:28492532
- Vwf: ISO from ClinVar PMID:12649144; ISO from ClinVar PMID:25741868
- Wac: ISO from ClinVar PMID:23033978
- Wars1: ISO from ClinVar PMID:25741868
- Wars2: ISO from ClinVar PMID:25741868
- Was: ISO from ClinVar PMID:25741868
- Washc4: ISO from ClinVar PMID:25741868
- Washc5: ISO from ClinVar PMID:28492532
- Wbp11: ISO from ClinVar PMID:25741868
- Wdfy3: ISO from ClinVar PMID:25741868
- Wdpcp: ISO from ClinVar PMID:25741868
- Wdr1: ISO from ClinVar PMID:28492532
- Wdr11: ISO from ClinVar PMID:25741868
- Wdr19: ISO from ClinVar PMID:23683095
- Wdr26: ISO from ClinVar PMID:28518168
- Wdr35: ISO from ClinVar PMID:25741868
- Wdr37 (WD repeat domain 37): ISO from ClinVar PMID:25741868
- Wdr4: ISO from ClinVar PMID:25741868
- Wdr45: ISO from ClinVar PMID:23176820
- Wdr62: ISO from ClinVar PMID:25741868
- Wdr72: ISO from ClinVar PMID:25741868
- Wdr73: ISO from ClinVar PMID:17576681
- Wdr81: ISO from ClinVar PMID:25741868
- Wfs1: ISO from ClinVar PMID:10521293
- Whrn: ISO from ClinVar PMID:25741868
- Wipf1: ISO from ClinVar PMID:28492532
- Wnk1: ISO from ClinVar PMID:16199547
- Wnk4: ISO from ClinVar PMID:25741868
- Wnt1: ISO from ClinVar PMID:25741868
- Wnt10a: ISO from ClinVar PMID:22581971
- Wnt10b: ISO from ClinVar PMID:28492532
- Wnt4: ISO from ClinVar PMID:25741868
- Wnt5a: ISO from ClinVar PMID:25741868
- Wnt7a: ISO from ClinVar PMID:25741868
- Wrn: ISO from ClinVar PMID:25741868
- Wt1: ISO from ClinVar PMID:10762296
- Wwox: ISO from ClinVar PMID:25741868
- Xdh: ISO from ClinVar PMID:25741868
- Xiap: ISO from ClinVar PMID:28492532
- Xk: ISO from ClinVar PMID:25741868
- Xpa: ISO from ClinVar PMID:25741868
- Xpc: ISO from ClinVar PMID:25741868
- Xpnpep3 (X-prolyl aminopeptidase 3, mitochondrial): ISO from ClinVar PMID:25741868
- Xpr1: ISO from ClinVar PMID:28492532
- Xrcc4: ISO from ClinVar PMID:25741868
- Xylt1: ISO from ClinVar PMID:17576681
- Xylt2 (xylosyltransferase II): ISO from ClinVar PMID:26027496
- Yars1 (tyrosyl-tRNA synthetase 1): ISO from ClinVar PMID:21384131
- Yars2: ISO from ClinVar PMID:20598274
- Ywhag: ISO from ClinVar PMID:25741868
- Yy1: ISO from ClinVar PMID:28575647
- Zap70: ISO from ClinVar PMID:25741868
- Zbtb18: ISO from ClinVar PMID:25356970
- Zbtb20: ISO from ClinVar PMID:10940247
- Zbtb24: ISO from ClinVar PMID:28492532
- Zc4h2: ISO from ClinVar PMID:23623388
- Zdhhc9: ISO from ClinVar PMID:24357419
- Zeb1: ISO from ClinVar PMID:16252232
- Zeb2: ISO from ClinVar PMID:11448942
- Zfp142 (zinc finger protein 142): ISO from ClinVar PMID:25741868
- Zfp148: ISO from ClinVar PMID:27964749
- Zfp292: ISO from ClinVar PMID:25741868
- Zfp335: ISO from ClinVar PMID:19131338
- Zfp408: ISO from ClinVar PMID:28492532
- Zfp462: ISO from ClinVar PMID:25741868
- Zfp526: ISO from ClinVar PMID:25741868
- Zfp57: ISO from ClinVar PMID:25741868
- Zfp711: ISO from ClinVar PMID:25741868
- Zfpm2: ISO from ClinVar PMID:25741868
- Zfyve26: ISO from ClinVar PMID:16199547
- Zic1: ISO from ClinVar PMID:27884935
- Zic2: ISO from ClinVar PMID:15221788
- Zic3: ISO from ClinVar PMID:28492532
- Zmiz1: ISO from ClinVar PMID:25741868
- Zmym2: ISO from ClinVar PMID:22495311
- Zmym3: ISO from ClinVar PMID:28492532
- Zmynd10: ISO from ClinVar PMID:28492532
- Zmynd11: ISO from ClinVar PMID:25217958
- Znfx1: ISO from ClinVar PMID:25741868
- Zp1: ISO from ClinVar PMID:25741868
- Zswim6: ISO from ClinVar PMID:25741868

Genes annotated directly: ISO from ClinVar (494):
1700066M21Rik, A4gnt, Abhd16a, Abhd5, Acbd6, Actl6a, Actl6b, Ada, Adam10, Adam22, Adamts19, Adcy3, Adgrl1, Aebp1, Afg2b, Agtpbp1, Aicda, Ak2, Aldh1a3, Aldh6a1, Alx1, Angpt1, Ankle2, Antxr2, Aopep,
Ap3b2, Apaf1, Arf3, Arg1, Arhgap29, Arhgdia, Arl2bp, Armc5, Arpc5, Arr3, Ascc3, Asprv1, Atcay, Atp11a, Atp2a2, Atp5mc3, Atp6v0a1, Atp9a, Atxn1, Atxn10, Atxn2, Atxn3, Aurkc, B9d1, Bag5,
Basp1, Bbs5, Bcas3, Bcl10, Bhlha9, Blnk, Bloc1s6, Bltp1, Bmp15, Bub1, C1qa, C4a, Cabp4, Cachd1, Cacna1c, Calm2, Camsap1, Capn10, Cbl, Cby1, Ccdc160, Ccdc186, Ccnjl, Cd3e, Cd59b,
Cd70, Cdc7, Cdh1, Cdk19, Cdk8, Cep85l, Cers3, Cfap300, Cfap410, Cfap418, Cfap47, Cfap53, Cfl2, Chmp2b, Chpf2, Chrdl1, Cited2, Cldn10, Cldn5, Clmp, Cnbp, Cnot2, Cnot9, Coa6, Coa7,
Coch, Col1a1, Col25a1, Col5a1, Corin, Cox7b, Cpe, Cpeb3, Crygs, Csta2, Cwf19l1, Cxcr4, Dao, Dcn, Dcps, Dct, Ddi2, Ddx23, Ddx6, Dgkz, Dhfr, Dhh, Dhx9, Dlk1, Dmpk,
Dnah2, Dnajc3, Dok6, Dot1l, Dpm1, Dpy19l2, Dpysl2, Dram2, Dtx2, Duoxa2, E2f1, Ecm1, Edaradd, Eed, Eef1b2, Eef1d, Egln1, Eif2s3x, Eif3f, Eif4a3, Elp2, Emg1, Emx2, Entpd2, Epb41l5,
Erbb2, Exoc7, Exosc5, F10, F11, F13b, F9, Fam50a, Fbn1, Fbxo28, Fcgbp, Ferry3, Fezf1, Fgf13, Fkbp15, Fkbp6, Flvcr2, Fmn2, Foxj1, Fra10ac1, Frmd5, Fzd6, Fzr1, G6pdx, Gale,
Galm, Gars1, Gcsh, Git1, Gle1, Glra2, Gm52800, Gnai1, Gnaq, Gnb2, Gnb3, Gnrhr, Gpnmb, Grk1, Gtf2e2, Gtf2h5, Hadh, Hamp, Hand2, Hba-a1, Hba-a2, Hcn2, Hdac1, Hes7, Hmgb1,
Hnrnpa2b1, Hnrnpc, Hoxa2, Hoxb1, Hp, Hs2st1, Hsd17b10, Htr2c, Htt, Icos, Icosl, Ift27, Igfbp7, Ikbkg, Il12b, Il1rn, Il36rn, Iqce, Itga11, Itga2, Itgb6, Ivd, Jagn1, Jam2, Jph3,
Kars1, Katnal2, Kcna3, Kcnab2, Kcnc2, Kcnn3, Kctd3, Kdsr, Khdc3, Kif5c, Klk11, Klk4, Kpna3, Krt10, Krt13, Krt4, Krt86, Lacc1, Lama4, Larp7, Las1l, Lepr, Lhx1, Lig3, Lmod2,
Lnpk, Lpl, Lrat, Lrfn5, Lrp12, Lrp1b, Lztfl1, Lztr1, Mapk1, Mcm8, Mcts1, Mdfic, Meox1, Mertk, Mesp2, Mettl5, Mgp, Mia3, Mip, Mkrn3, Mlip, Mmadhc, Mmp21, Mpig6b, Mpv17,
Msh4, Msmo1, Mtcl1, Mtif2, Mycbp2, Mymk, Myoc, Myt1, Naa38, Napb, Ncapd2, Ncf1, Ncf2, Nckap1, Ndufa1, Ndufaf8, Nectin1, Neurl1b, Nfib, Nid1, Nkx2-2, Nop56, Nptx1, Nr1h4, Nr5a1,
Nrp2, Nt5e, Ntf5, Ntng2, Nup188, Obscn, Odad4, Ofd1, Orc6, Osmr, Otud6b, P4htm, Padi6, Pappa, Pappa2, Park7, Patl2, Pcare, Pcdha2, Pcdhga4, Pde10a, Pde6d, Pdp1, Perp, Pfn1,
Pgm2l1, Phf5a, Phf8, Phox2a, Pi4ka, Pigs, Pigu, Pik3cg, Pitx3, Pkd1l3, Plag1, Plekhh2, Pls1, Pmp2, Pofut1, Pou3f2, Ppfia3, Ppil1, Ppp1cb, Pramel14, Prdx3, Prg4, Prkacb, Prkg2, Prkra,
Prpf19, Prpf3, Prps1, Prr12, Prrx1, Psat1, Ptcd3, Ptprq, Ptrh2, Rab27a, Rab33b, Rac2, Ranbp2, Rap1b, Raver1, Rbmx, Rd3, Reep6, Relt, Ret, Rev3l, Rfc1, Rfx7, Rho, Rhoa,
Rictor, Ripk4, Rlbp1, Rnaset2a, Rnf125, Rnpc3, Rora, Rph3a, Rpl13, Rragc, Rragd, Rrm2, Rsph1, Rspo4, Rsrc1, Sack1h, Samd12, Sass6, Sc5d, Scyl2, Sec61a1, Secisbp2, Sf3b2, Sgcg, Shoc1,
Siah1a, Slc10a7, Slc24a4, Slc25a13, Slc26a7, Slc2a9, Slc30a2, Slc30a9, Slc32a1, Slc35a3, Slc38a3, Slc4a10, Slc9a1, Slf2, Slfn14, Slit2, Smarca5, Smarcad1, Smarcd1, Smarce1, Smc5, Smg9, Smn1, Smpd4, Snca,
Snx10, Sost, Spef2, Spint2, Sprtn, Srd5a2, Sri, Srsf1, Ssbp1, Stag3, Stat6, Stn1, Stx1a, Svbp, Syncrip, Syp, Tacr3, Taf13, Tap2, Tasp1, Tat, Tbc1d23, Tbc1d2b, Tbl1x, Tbp,
Tbx1, Tceal1, Tdp2, Tex11, Thbs3, Tmem147, Tmem151a, Tmem38b, Tmem98, Tnfsf11, Tnni2, Tnpo2, Tomm70a, Tpo, Tra2b, Trappc2, Trhr, Trp73, Tsen15, Tsr3, Ttc12, Tti1, Tti2, Ttn, Tuba4a,
Tuft1, Tulp3, Twist2, Txndc15, Ubap1, Ube4a, Usp18, Vangl1, Vangl2, Vegfc, Vps11, Vps16, Vps4a, Wasf1, Wdr45b, Yif1b, Zbtb7a, Zmpste24, Znhit3
